Disease: Usher syndrome type 1F
Species: Caenorhabditis elegans
Database: Alliance of Genome Resources disease annotations
Description: An Usher syndrome type 1 that has material basis in caused by homozygous or compound heterozygous mutation in the PCDH15 gene on chromosome 10q.
Identifier: DOID:0110832
Synonyms: USH1F; Usher syndrome type IF
Parent terms: is a Usher syndrome type 1
Evidence codes: IEA electronic annotation

Associated genes (1):
- cdh-5 (Cadherin domain-containing protein): implicated via orthology, IEA based on PCDH15 (Hsa), Pcdh15 (Mmu), pcdh15b (Dre)
